Transcription factor: Neurod1 (neurogenic differentiation 1) (part 2 of 3)
Species: Mus musculus
Database: UniBind robust binding sites
Method: ChIP-seq peaks with a well-placed motif match, within 1000 bases of a transcription start site; from most of the collection's experiments

Genes with a site, most supported first, continued:
ENSMUSG00000114354, ENSMUSG00000114452, Gm3325, Gm47602, Gm30709, Zfp367, Gm47513, Gm31218, Gm7712, ENSMUSG00000110393, Zfp457, Gm17039, Gm28044, Zfp953, Zfp58, Zfp87, Gm26965, Zfp729b, Zfp729a, ENSMUSG00000114923, Tent4a, Srd5a1, Nsun2, Ube2ql1, Med10,
Ice1, Ndufs6, Mrpl36, Lpcat1, Trip13, Brd9, Tppp, Gm15912, Cep72, Exoc3, Pdcd6, Sdha, Ccdc127, ENSMUSG00000112964, Gm47469, Erap1, Gm3926, Ell2, ENSMUSG00000114125, Glrx, ENSMUSG00000081816, Rhobtb3, Gpr150, Mctp1, Arb2a,
Arrdc3, ENSMUSG00000089827, 9330111N05Rik, Gm4211, Adgrv1, Lysmd3, Polr3g, Mblac2, Gm55122, Mir9-2, ENSMUSG00000102969, Rasa1, Hapln1, ENSMUSG00000089940, Rps23, Atg10, Ssbp2, Fam151b, Gm4814, Tent2, Homer1, Jmy, Arsb, Gm47210, Lhfpl2,
Scamp1, Gm36991, Tbca, Zbed3, F2r, Gm50469, Iqgap2, Poc5, Polk, Cert1, Gm48133, Hmgcr, Gfm2, Nsa2, Hexb, Enc1, ENSMUSG00000114348, Arhgef28, Btf3, Gm9828, Fcho2, Tnpo1, Ptcd2, Mrps27, Cartpt,
Mccc2, Serf1, ENSMUSG00000097022, Smn1, Gtf2h2, Marveld2, Kdg4, Cenph, Slc30a5, Pik3r1, ENSMUSG00000114846, Erbin, Nln, Sgtb, Trappc13, Trim23, Shld3, Ppwd1, Cenpk, Rnf180, Dimt1, Ercc8, Ndufaf2, Elovl7, Pde4d,
Mir1904, Plk2, Mier3, Gm15322, Il6st, Plpp1, Snx18, Ndufs4, Mocs2, Itga2, Pelo, Gm10734, Itga1, Gm49395, Isl1, Gm47912, Parp8, Emb, Gm17509, Nnt, ENSMUSG00000116207, Tmem267, 3110070M22Rik, Ccl28, Zbtb35,
ENSMUSG00000090707, ENSMUSG00000094634, ENSMUSG00000072723, Gm26661, Flnb, Pxk, Kctd6, Cfap20dc, 4930455B14Rik, Fhit, ENSMUSG00000089785, Atxn7, Thoc7, Psmd6, Gm48857, Il3ra, Gm48860, Ngly1, Oxsm, Top2b, Nr1d2, Ube2e1, Rtraf, Saysd1, Kcnk16,
Dnajc9, Mrps16, Anxa7, Usp54, ENSMUSG00000099966, Sec24c, Chchd1, ENSMUSG00000097577, Ndst2, Ap3m1, Adk, Kat6b, Dlg5, Polr3a, Gm47909, ENSMUSG00000114288, Gm32224, Gm26660, Gm32307, Gm47920, Ppif, Anxa11, Gm18215, Dennd6a, Arf4,
ENSMUSG00000090861, Appl1, Arhgef3, Erc2, Gm18398, Actr8, Dcp1a, Tkt, Rft1, Sfmbt1, Glt8d1, Spcs1, Nt5dc2, Nisch, Capn7, Sh3bp5, Hacl1, Btd, Gm49387, Ankrd28, Ncoa4, Timm23, Parg, Ogdhl, 1700024G13Rik,
Ercc6, Mapk8, Glud1, Shld2, Gm49024, Wapl, ENSMUSG00000115007, Ccser2, Cdhr1, Tspan14, Mat1a, Txndc16, Gpr137c, Ero1a, Gnpnat1, Ddhd1, Mir5131, Gm37257, Cnih1, Gm48933, Gmfb, Cgrrf1, ENSMUSG00000061510, Gm18811, Gch1,
Gm49137, Wdhd1, Socs4, Gm49150, Mapk1ip1l, ENSMUSG00000114977, Dlgap5, Fbxo34, Ktn1, Naa30, Gm36146, Ttc5, Tep1, Gm26782, Pip4p1, Rnase4, Ang, Mettl17, Arhgef40, Zfp219, Gm49086, Chd8, Mettl3, Trav6n-6, Dad1,
Abhd4, Oxa1l, Mrpl52, ENSMUSG00000096030, Lrp10, ENSMUSG00000115767, Haus4, Ajuba, 4931414P19Rik, Slc7a8, Homez, Ppp1r3e, Slc22a17, Ap1g2, Gm23596, Emc9, Ipo4, Tinf2, Gm49067, Rabggta, Dhrs1, Nop9, Cbln3, Khnyn, Parp4,
Cryl1, Ift88, Il17d, Eef1akmt1, 1700039M10Rik, Xpo4, Ska3, Mrpl57, Zdhhc20, Fgf9, Rcbtb1, Cab39l, Setdb2, Cdadc1, Shisa2, Nup58, Amer2, Sacs, Kpna3, Rnaseh2b, Fam124a, Wdfy2, Mir8098, Fdft1, Xkr6,
Mir124a-1hg, Mir124a-1, Hmbox1, Ints9, Extl3, Gm41177, Fzd3, Zfp395, Gm48449, Elp3, Ccdc25, Clu, Trim35, 1700001G11Rik, ENSMUSG00000057913, Dpysl2, Gm5464, Bnip3l, Ppp2r2a, ENSMUSG00000114697, Dock5, Nefm, Gm47212, Nkx3-1, Chmp7,
Rhobtb2, Ppp3cc, Bmp1, Fhip2b, Xpo7, Fndc3a, Rb1, Itm2b, Esd, Zc3h13, Cog3, Tpt1, Gm4285, Tsc22d1, 1700108F19Rik, Dnajc15, Dgkh, Gm19098, Vwa8, Naa16, Kbtbd7, Kbtbd6, Wbp4, Elf1, Sugt1,
Gm9748, Tdrd3, Pcdh9, Klhl1, ENSMUSG00000115315, Bora, Mzt1, Pibf1, Dis3, Klf12, Gm41231, Tbc1d4, Commd6, Uchl3, Fbxl3, Mycbp2, Slain1, ENSMUSG00000093192, Obi1, ENSMUSG00000115548, Spry2, Gm48971, Slitrk1, Slitrk6, 1700044C05Rik,
Dzip1, Hs6st3, Farp1, Dock9, Ubac2, ENSMUSG00000102112, Tmtc4, Nalcn, Rimoc1, Gm2093, Oxct1, ENSMUSG00000087221, C6, Prkaa1, Ptger4, Lifr, Wdr70, Nipbl, Lmbrd2, Skp2, Capsl, Prlr, Brix1, Rad1, Tars1,
Sub1, ENSMUSG00000097452, Retreg1, Marchf11, Otulinl, Trio, Ctnnd2, Ropn1l, Gm49208, Marchf6, Cpq, Mtdh, Rpl30, ENSMUSG00000115685, Nipal2, Cox6c, Polr2k, Spag1, ENSMUSG00000115811, Mir8097, Rnf19a, Gm34150, Pabpc1, Ywhaz, Gm34529,
Gm15941, Ubr5, Gm49312, Atp6v1c1, Slc25a32, Dcaf13, Rims2, Oxr1, ENSMUSG00000097232, Angpt1, ENSMUSG00000097805, Eif3e, Sybu, Utp23, Rad21, Aard, Samd12, Mal2, Dscc1, Mtbp, Mrpl13, Gm16006, Derl1, Tbc1d31, 9130401M01Rik,
Zhx1, Gm29394, Atad2, Ntaq1, Fbxo32, Gm15943, Tmem65, Mtss1, Sqle, Trib1, Gm48947, Lratd2, ENSMUSG00000097493, Myc, Pvt1, ENSMUSG00000098998, Cyrib, Asap1, Gm27153, Phf20l1, ENSMUSG00000116289, St3gal1, Fam135b, Peg13, Chrac1,
Ptk2, Gm49066, ENSMUSG00000099958, Ptp4a3, Arc, 4933427E11Rik, Jrk, Them6, Zfp41, Rhpn1, Zc3h3, Gm9568, Gsdmd, Naprt, Pycr3, Zfp623, Mapk15, Scrib, Puf60, Nrbp2, Plec, Grina, Gpaa1, Cyc1, Mroh1,
Dgat1, Scrt1, Tonsl, Zftraf1, Kifc2, Slc33a2, Lrrc14, Recql4, Lrrc24, C030006K11Rik, Commd5, Rpl8, Zfp647, 1110038F14Rik, Gm49540, ENSMUSG00000116413, Foxred2, Kctd17, Sstr3, Gm36738, ENSMUSG00000116260, Mfng, ENSMUSG00000084864, Pdxp, Triobp,
H1f0, Gm49544, Galr3, Polr2f, 1700088E04Rik, Pick1, Gm49486, Pla2g6, Mir1943, Kcnj4, Kdelr3, Sun2, Gm16576, Nptxr, Cbx7, Syngr1, Atf4, Tnrc6b, Gm49512, Adsl, Sgsm3, Mrtfa, 4930483J18Rik, Slc25a17, Rbx1,
Ep300, ENSMUSG00000080527, ENSMUSG00000103520, Zc3h7b, Gm17597, Tob2, Gm49476, Aco2, Phf5a, Polr3h, Csdc2, Cenpm, Smim45, Smdt1, Ndufa6, Cyp2d26, Mir3080, Nfam1, Serhl, Rrp7a, Arfgap3, ENSMUSG00000075511, Ttll1, Ttll12, Pnpla3,
Mir6392, Samm50, Shisal1, Rtl6, Prr5, Phf21b, Nup50, Gm19277, Lncppara, Cerk, Tafa5, Zbed4, Creld2, Alg12, Pim3, Trabd, 1810021B22Rik, Hdac10, Mapk12, Plxnb2, Dennd6b, Sbf1, Sco2, Mapk8ip2, Rabl2,
Slc2a13, Lrrk2, Cntn1, Yaf2, Zcrb1, Pphln1, Prickle1, Twf1, Tmem117, Arid2, Scaf11, Gm41392, Rpap3, Rapgef3, Pfkm, Senp1, ENSMUSG00000097150, Asb8, Ccdc184, Ccnt1, ENSMUSG00000091050, Cacnb3, Drc2, Fkbp11, Arf3,
Prkag1, Gm49442, Tuba1a, Gm49450, Tuba1c, C1ql4, Prpf40b, Fmnl3, Tmbim6, Bcdin3d, Racgap1, Smarcd1, Gpd1, Cox14, Larp4, ENSMUSG00000100084, Dip2b, Atf1, Tmt1a, Letmd1, ENSMUSG00000097827, Csrnp2, Tfcp2, 1110013H19Rik, Smagp,
Cela1, Slc4a8, Fignl2, Nr4a1, Atg101, Gm49500, Krt7, Gm671, Krt88, Krt8, Gm36026, Krt18, Eif4b, Spryd3, Slc61a1, Espl1, Gm49479, Myg1, Map3k12, ENSMUSG00000052414, Atf7, Cmarr, D930007P13Rik, Copz1, Ppp1r1a,
Zfp263, Zfp174, Zfp597, Naa60, Gm20695, Crebbp, ENSMUSG00000084304, Adcy9, Srl, Pam16, Dnaja3, Nmral1, Mgrn1, Nudt16l1, Gm16861, Anks3, Dnaaf8, Smim22, Rogdi, Glyr1, Ubn1, Ppl, Nagpa, Alg1, ENSMUSG00000084475,
Mettl22, Hapstr1, Dexi, Clec16a, Socs1, Rmi2, Litaf, Zc3h7a, Snx29, Cpped1, Ercc4, Mrtfb, Parn, Bfar, Pphln1-ps1, Mpv17l, Pdxdc1, Nde1, Marf1, Cep20, Clxn, Mzt2, Spidr, Dnm1l, Top3b,
2610318N02Rik, Mir130b, Mir301b, Sdf2l1, Ube2l3, Hic2, Gm49573, Tmem191, Crkl, Thap7, Gm49785, Smpd4, Ccdc74a, Med15, ENSMUSG00000116777, Fam246a, Dgcr2, Gm20518, Ess2, AA914427, Slc25a1, Dgcr6, Prodh, Rtn4r, Zdhhc8,
Ranbp1, Trmt2a, Dgcr8, Tango2, Arvcf, Comt, Txnrd2, Tbx1, Septin5, Gm49601, Cdc45, Ufd1, Klhl24, Parl, Dvl3, Gm16618, Alg3, Eef1akmt4, Eef1ece2, Ece2, Fam131a, Clcn2, Chrd, Magef1, Vps8,
2510009E07Rik, Tmem41a, Tra2b, Etv5, Gm15651, Dgkg, Dnajb11, Tbccd1, Eif4a2, Rtp4, Lpp, A230028O05Rik, Il1rap, ENSMUSG00000089705, Ccdc50, Mb21d2, Opa1, 4632428C04Rik, Atp13a3, Tmem44, Fam43a, ENSMUSG00000116581, ENSMUSG00000087605, Xxylt1, Acap2,
Ppp1r2, Apod, Bdh1, Gm15743, Gm46560, ENSMUSG00000116793, Dlg1, Pigz, Gm49731, Ncbp2, Ncbp2as2, Pak2, Wdr53, Fbxo45, Rnf168, Pcyt1a, Tfrc, Tnk2, Rubcn, Lrch3, Lmln, Osbpl11, Heg1, Umps, Gm15829,
Sec22a, Pdia5, Slc49a4, Hspbap1, Parp9, Dtx3l, Kpna1, ENSMUSG00000086324, Wdr5b, Casr, Ildr1, Iqcb1, Eaf2, Polq, Stxbp5l, Rabl3, Gtf2e1, Lrrc58, Timmdc1, Igsf11, ENSMUSG00000099168, Drd3, Usf3, Spice1, Boc,
Mir3081, Cd200, Tagln3, Abhd10, Cip2a, Dzip3, Gm29686, Nfkbiz, Nxpe3, Zbtb11, ENSMUSG00000102101, Pcnp, Trmt10c, Tfg, Tomm70a, Nit2, ENSMUSG00000097876, Tbc1d23, Filip1l, Cmss1, Col8a1, Dcbld2, ENSMUSG00000086827, St3gal6, Cpox,
Riox2, Crybg3, Nsun3, Gm25986, Arl13b, Epha3, Robo1, Robo2, Nrip1, Usp25, Mir99ahg, D16Ertd472e, Ncam2, Mrpl39, Jam2, Gabpa, Atp5pf, Ltn1, Usp16, Bach1, Sod1, ENSMUSG00000116582, Mis18a, Eva1c, Gm49613,
Ifnar2, Donson, Gm10785, Mrps6, Slc5a3, Gm49711, Rcan1, 1810053B23Rik, Setd4, Cbr3, Dop1b, Morc3, ENSMUSG00000116927, Hlcs, Pigp, Ttc3, Vps26c, Kcnj6, Ets2, ENSMUSG00000085329, 1600002D24Rik, Psmg1, Brwd1, ENSMUSG00000117289, Hmgn1,
Lca5l, B3galt5, ENSMUSG00000117000, ENSMUSG00000117324, Bace2, A630089N07Rik, ENSMUSG00000023795, Scaf8, Gm21926, Tfb1m, 1700102H20Rik, Gm41517, Arid1b, Tmem242, Zdhhc14, Snx9, Serac1, Gtf2h5, Tulp4, Dynlt1b, Dynlt1c, Dynlt1f, Ezr, Rsph3b, Gm49719,
ENSMUSG00000023809, Rsph3a, Gm1604a, Mpc1, Sft2d1, 4930506C21Rik, Gm49987, Pde10a, 6530411M01Rik, Qki, Prkn, Pacrg, Agpat4, Map3k4, 4732491K20Rik, Igf2r, Gm49959, Mrpl18, Tcp1, Wtap, Sod2, Tcte2, Afdn, Gm49936, Wdr27,
1600012H06Rik, Tbp, Psmb1, Pdcd2, Prdm9, Chd1, Rgmb, Lnpep, Ppp2r1a, Gm49761, Zfp54, Zfp53, Gm50433, Zfp229, ENSMUSG00000098164, Zfp40, Zfp213, Zfp13, Hcfc1r1, Thoc6, Tnfrsf12a, Gm53023, Paqr4, ENSMUSG00000117488, Kctd5,
Amdhd2, Atp6v0c, Tbc1d24, Tedc2, Abca3, Abca17, ENSMUSG00000095396, Rnps1, D330041H03Rik, Eci1, E4f1, Pgp, Mlst8, Rab26, ENSMUSG00000117423, Nherf2, Zfp598, Tbl3, Rps2, Snora64, Snora78, ENSMUSG00000090101, Ndufb10, Igfals, Nme3,
Mapk8ip3, Ift140, Cramp1, Telo2, Clcn7, Tsr3, Gnptg, Ube2i, Sox8, Cerox1, Chtf18, Rpusd1, Ciao3, Antkmt, Jmjd8, Stub1, Rhot2, Mettl26, Rab11fip3, Decr2, Pgap6, Arhgdig, Neurl1b, Dusp1, Ergic1,
Atp6v0e, Crebrf, Gm20468, Gm17382, Zbtb9, Gm50253, Ggnbp1, Bak1, Itpr3, Lemd2, Gm10505, Hmga1, Gm49774, Smim29, ENSMUSG00000116884, Nudt3, Gm49741, Rps10, ENSMUSG00000087387, Gm49804, Pacsin1, Snrpc, Bltp3a, Taf11, Anks1,
Gm49802, Tcp11, Gm50238, Gm49874, ENSMUSG00000002250, Fance, Rpl10a, Gm49889, Gm49839, Fkbp5, ENSMUSG00000066170, ENSMUSG00000097714, Armc12, Srpk1, Slc26a8, Brpf3, Gm49864, Pxt1, Kctd20, ENSMUSG00000117080, Stk38, Srsf3, Gm16196, Cdkn1a, ENSMUSG00000117050,
Ppil1, Gm50068, BC004004, ENSMUSG00000117575, Tbc1d22b, Tmem217, Tmem217b, Gm28052, Rnf8, ENSMUSG00000098374, ENSMUSG00000117376, Mdga1, Gm22327, Gm50018, Zfand3, Gm50019, Btbd9, Gm50240, Gm50244, Glp1r, Abcg1, ENSMUSG00000089622, Tff3, Gm50218, Rsph1,
Gm50108, Gm50455, Cbs, U2af1, Gm49999, Sik1, Pdxk-ps, Brd4, Gm26549, Wiz, ENSMUSG00000084600, Zfp952, Zfp563, Zfp81, Zfp101, Marchf2, Rab11b, ENSMUSG00000090952, Kank3, Zbtb22, B3galt4, H2-K2, H2-K1, Hsd17b8, Slc39a7,
Rxrb, Gm20427, Tap1, Psmb9, Tap2, Gm20496, Pbx2, Ppt2, Gm20460, Prrt1, Atf6b, Zbtb12, 1110038B12Rik, Gm25744, Msh5, Ddah2, Bag6, Prrc2a, Gm17705, Ddx39b, Gm22589, H2-D1, Cchcr1, Tcf19, ENSMUSG00000092409,
Ddr1, ENSMUSG00000086867, Flot1, Tubb5, Mdc1, Nrm, 2310061I04Rik, Gm16279, Atat1, Abcf1, ENSMUSG00000092368, H2-T24, Rpp21, Trim26, Ppp1r11, Cenpq, Mmut, Cd2ap, Tnfrsf21, ENSMUSG00000117011, Slc25a27, Cyp39a1, Rcan2, Cdc5l, B230354K17Rik,
Aars2, Slc29a1, Mrps18a, Mad2l1bp, Gtpbp2, Polh, Xpo5, Polr1c, Yipf3, Lrrc73, Dlk2, Abcc10, Zfp318, Slc22a7, Ttbk1, Dnph1, Cul7, Rrp36, Mea1, Klhdc3, Cnpy3, Tbcc, Trerf1, Mrps10, Taf8,
Ccnd3, Gm20517, Bysl, Med20, Tfeb, ENSMUSG00000117009, Dazl, Plcl2, Tbc1d5, Kat2b, Sgo1, St6gal2, Zfp959, Mpnd, Sh3gl1, Chaf1a, Sema6b, A230051N06Rik, Ticam1, Plin3, Ptprs, Safb2, Safb, Rpl36, Lonp1,
Ranbp3, Vmac, Nrtn, Dus3l, Clpp, Alkbh7, Gtf2f1, ENSMUSG00000109739, Slc25a23, Crb3, Tubb4a, Tnfsf9, Gm11110, Fbxl17, Gm17133, Vapa, Ppp4r1, Ralbp1, Ankrd12, Washc1, Ptprm, Epb41l3, Zbtb14, ENSMUSG00000117069, ENSMUSG00000117053,
Dlgap1, ENSMUSG00000097282, Tgif1, Myl12b, Myl12a, Gm49909, Lpin2, Smchd1, Ndc80, Mettl4-ps1, Spdyaos, Alk, Galnt14, Memo1, Dpy30, Spast, Slc30a6, Yipf4, Birc6, Strn, Heatr5b, Gpatch11, Cdc42ep3, Rmdn2, Gm6552,
Srsf7, Ttc39d, Dhx57, Morn2, Arhgef33, Gm10190, Sos1, Thumpd2, Pkdcc, Eml4, Kcng3, Mta3, Gm19696, Zfp36l2, Plekhh2, Six2, 2010106C02Rik, Rhoq, ENSMUSG00000117486, ENSMUSG00000117414, Msh6, Foxn2, Nrxn1, Crem, Gm6225,
Bambi, Svil, Zeb1, ENSMUSG00000063087, ENSMUSG00000103138, Arhgap12, Epc1, Rab18, Odad2, Mpp7, Thoc1, Usp14, Rock1, Snrpd1, Mib1, Rbbp8, Gm50069, Cables1, Mir1901, ENSMUSG00000097440, Npc1, Osbpl1a, Gm49970, Impact, Gm29992,
Gm50097, Cdh2, Dsc2, B4galt6, Trappc8, ENSMUSG00000114088, Zfp35, Ino80c, Rprd1a, Slc39a6, Elp2, ENSMUSG00000084537, ENSMUSG00000114306, ENSMUSG00000087879, Gm24246, ENSMUSG00000117473, Pik3c3, Rit2, Syt4, Slc25a46, ENSMUSG00000092124, Sap130, Polr2d, Gm26533, Wdr33,
Sft2d3, Gm16344, Gm5969, Map3k2, Ercc3, Bin1, ENSMUSG00000097413, Wdr36, Camk4, ENSMUSG00000097710, Stard4, Nrep, Gm10549, Epb41l4aos, Gm23639, Apc, Gm10548, Srp19, Fam13b, Brd8, Kif20a, Cdc23, Reep2, Egr1, Ctnna1,
Sil1, Gm50149, Matr3, Spata24, Gm50318, Dnajc18, Ube2d2a, Gm41693, Nrg2, Pura, Cystm1, Hbegf, Sra1, Slc35a4, Apbb3, Wdr55, Hars1, Hars2, Zmat2, ENSMUSG00000065145, Pcdhac1, Pcdhac2, Pcdhb1, Taf7, Pcdhgc4,
Rnf14, Gnpda1, Ndfip1, Nr3c1, Lars1, Rbm27, Gm4013, Ppp2r2b, Stk32a, Mcc, A930012L18Rik, ENSMUSG00000118074, Pggt1b, Fem1c, Ticam2, Cdo1, Commd10, ENSMUSG00000117588, Gm5095, Dmxl1, Tnfaip8, Srfbp1, Snx2, Cep120, Phax,
Aldh7a1, Lmnb1, Prrc1, Gm19519, Isoc1, Synpo, Tcof1, Slc26a2, Ppargc1b, Pcyox1l, 1500015A07Rik, Fbxo38, Spink10, Onecut2, Fech, Nars1, Atp8b1, Gm50352, ENSMUSG00000118017, Malt1, Oacyl, Gm50119, Lman1, Gm9926, Chmp1b,
Gm50169, Mppe1, Impa2, Tubb6, Afg3l2, Prelid3a, Spire1, Psmg2, Cep76, Ptpn2, Ldlrad4, Rnmt, Mims1, ENSMUSG00000117889, Rab27b, Dynapl1, 4930503L19Rik, Stard6, ENSMUSG00000117984, Mex3c, Elac1, Me2, Mapk4, Gm9925, Ska1,
Mbd1, Rpl17, Gm23301, Snord58b, Dym, Smad7, Gm20544, Ctif, Smad2, Ier3ip1, ENSMUSG00000117732, Katnal2, Pias2, St8sia5, ENSMUSG00000073532, Ark2c, Ark2n, ENSMUSG00000056682, A330094K24Rik, Haus1, Atp5f1a, Pstpip2, Setbp1, Atp9b, Galr1,
Mbp, Gm10524, Zfp236, Gm52988, Ptgr3, Zfp407, Cndp2, Timm21, Fbxo15, Neto1, ENSMUSG00000118352, Socs6, Tmx3, Mrpl21, Ighmbp2, Tesmin, Ppp6r3, ENSMUSG00000117739, Chka, ENSMUSG00000082848, Ndufs8, Unc93b1, ENSMUSG00000024869, Gm16312, Nudt8,
4833408A19Rik, Ndufv1, Gstp1, Cdk2ap2, Pitpnm1, Coro1b, Rps6kb2, ENSMUSG00000097233, Ppp1ca, Gm50251, Pold4, Ssh3, Ankrd13d, Kdm2a, Syt12, Rce1, Sptbn2, Actn3, Zdhhc24, Bbs1, Dpp3, Mrpl11, Npas4, Gm54420, Slc29a2,
B4gat1, Gm50388, Brms1, Tmem151a, Rab1b, Klc2, ENSMUSG00000117710, Pacs1, Sf3b2, Gm50203, Eif1ad, Banf1, Drap1, AI837181, Fosl1, ENSMUSG00000117966, Snx32, Ovol1, ENSMUSG00000117861, Ap5b1, Rnaseh2c, Rela, Scyl1, Malat1, Tigd3,
Cdc42ep2, Capn1, Mrpl49, Fau, Znhit2, Tm7sf2, Cdca5, Zfpl1, Atg2a, Cdc42bpg, Sf1, Rps6ka4, Prdx5, Trmt112, Gpr137, Bad, Plcb3, Ppp1r14b, Fkbp2, Dnajc4, Nudt22, Trpt1, Stip1, Macrod1, Cox8a,
Naa40, Rcor2, Mark2, Spindoc, ENSMUSG00000099923, Zfta, Lgals12, ENSMUSG00000118280, Slc3a2, Wdr74, Tmem223, Taf6l, Bscl2, Ubxn1, Uqcc3, Snora57, 1810009A15Rik, Mir5136, Gm49416, Ganab, B3gat3, Eml3, Rom1, Mta2, Tut1,
Eef1g, Fth1, Fads2, Fads1, Fen1, Tmem258, Dagla, Lrrc10b, Sdhaf2, Cpsf7, Tmem138, Cyb561a3, Vps37c, Tmem109, Mrpl16, Stx3, Patl1, Dtx4, Fam111a, Zfp91, Lpxn, Gm44505, Tle4, Cep78, C130060C02Rik,
Gnaq, Gna14, Gm50277, Gcnt1, Rfk, Ostf1, Nmrk1, D030056L22Rik, Zfand5, Cemip2, Klf9, Ptar1, Apba1, Tjp2, Fxn, Pip5k1b, ENSMUSG00000117979, Kank1, Smarca2, Plpp6, Spata6l, Cdc37l1, Ak3, Rcl1, Jak2,
Ric1, A930007I19Rik, Ermp1, Brd10, Gm50373, Ranbp6, Il33, Cstf2t, Asah2, Sgms1, Rnls, Slc16a12, Pank1, A830019P07Rik, Rpp30, Pcgf5, Gm47735, ENSMUSG00000087579, Ppp1r3c, Fgfbp3, Btaf1, A330032B11Rik, Marchf5, Cpeb3, Gm25268,
Cep55, ENSMUSG00000069554, Ffar4, Fra10ac1, Slc35g1, Tbc1d12, Sorbs1, Tctn3, Entpd1, Ccnj, Zfp518a, Mir8092, Blnk, Dntt, Tm9sf3, Lcor, Arhgap19, Frat1, Rrp12, Mms19, Ankrd2, Avpi1, Marveld1, Zfyve27, Entpd7,
Dnmbp, Chuk, Ndufb8, Gm35460, ENSMUSG00000117823, 1700039E22Rik, Slf2, Sfxn3, Pdzd7, ENSMUSG00000117848, Kazald1, Btrc, ENSMUSG00000114673, Fbxw4, Npm3, Gm15491, Pprc1, Nfkb2, 4833438C02Rik, Fbxl15, Cuedc2, 2310034G01Rik, Arl3, Sfxn2, Borcs7,
Nt5c2, Ina, Taf5, Neurl1a, Stn1, Slk, Sfr1, Gsto2, Cfap58, Xpnpep1, Gm30381, ENSMUSG00000118003, Add3, Mxi1, Smndc1, ENSMUSG00000117768, ENSMUSG00000097636, Dusp5, Gm50394, Pdcd4, Shoc2, Bbip1, Adra2a, Gpam, ENSMUSG00000118099,
Vwa2, Ablim1, 4930449E18Rik, Fhip2a, B230217O12Rik, Trub1, Atrnl1, Gfra1, Eno4, Rab11fip2, ENSMUSG00000091378, ENSMUSG00000043623, Fam204a, Cacul1, ENSMUSG00000092655, Nanos1, Prdx3, Csf2ra, Fam171a1, Acbd7, Meig1, ENSMUSG00000087355, Prpf18, Ccdc3, Camk1d,
Sec61a2, ENSMUSG00000085818, Usp6nl, ENSMUSG00000118578, Celf2, Gata3, Taf3, ENSMUSG00000103570, Pfkfb3, Rbm17, Il15ra, C1ql3, Hacd1, Cacnb2, ENSMUSG00000075525, Arl5b, Nsun6, Mllt10, Bmi1, 4930426L09Rik, Pip4k2a, Msrb2, Otud1, Etl4, Arhgap21,
Gm13375, Enkur, Thnsl1, Gm13327, Pdss1, ENSMUSG00000069136, Abi1, Cacna1b, Ehmt1, Zmynd19, Pnpla7, Mrpl41, Tubb4b, Ndor1, Tmem203, Anapc2, Ssna1, Grin1, Man1b1, Dpp7, Uap1l1, Sapcd2, Traf2, Edf1, Ajm1,
Rabl6, Tmem141, Bmyc, Kcnt1, Camsap1, Qsox2, Dnlz, ENSMUSG00000086779, Pmpca, Entr1, Surf6, Med22, Rpl7a, Gm23969, Surf2, Surf1, Surf4, Stkld1, Slc2a6, Wdr5, Gm25541, Gm13421, Rxra, F730016J06Rik, Mrps2,
Ralgds, Gtf3c5, Tsc1, Ak8, Spaca9, Cfap77, Ttf1, Setx, Rapgef1, Prrt1b, Slc27a4, Urm1, Cercam, Odf2, Gle1, Set, Tbc1d13, Kyat1, Lrrc8a, ENSMUSG00000100747, Nup188, Dolk, Sh3glb2, Miga2, Tor1b,
BC005624, Usp20, Fnbp1, Gpr107, D330023K18Rik, Ass1, Fubp3, Abl1, Gm13442, Pomt1, ENSMUSG00000086216, Swi5, Ciz1, Bbln, Slc25a25, Eeig1, Ak1, Cdk9, Mir2861, Mir3960, Tor2a, Ttc16, Ptrh1, Lrsam1, Rpl12,
Ralgps1, Zbtb34, Lmx1b, ENSMUSG00000052951, ENSMUSG00000085987, C230014O12Rik, ENSMUSG00000084908, Pbx3, Mapkap1, Hspa5, Psmd5, Phf19, Gm13448, Cntrl, Rab14, Morn5, Ndufa8, Mrrf, Rbm18, Strbp, Dennd1a, Gm27197, Lhx2, ENSMUSG00000108210, Psmb7,
Olfml2a, Wdr38, ENSMUSG00000085755, Rpl35, Arpc5l, Scai, Ppp6c, Qtman, Acvr2a, Orc4, Mbd5, Epc2, Rnd3, Rif1, Stam2, Fmnl2, Nr4a2, ENSMUSG00000084938, 4930555B11Rik, Acvr1c, Pkp4, Tanc1, Wdsub1, Gm13572, Marchf7,
Tank, Slc4a10, Dpp4, Gm13565, Gcg, Ifih1, Gca, Ttc21b, Stk39, Cers6, Spc25, Fastkd1, Phospho2, Cfap210, Ssb, Mettl5, ENSMUSG00000085735, Tlk1, Dcaf17, Mettl8, Dync1i2, Slc25a12, Itga6, Pdk1, Rapgef4,
Gm26408, Ola1, Scrn3, Cirsr, Gpr155, ENSMUSG00000087176, Chn1, Atf2, Atp5mc3, Lnpk, ENSMUSG00000087205, Mtx2, ENSMUSG00000082152, Rbm45, Plekha3, Itga4, Cerkl, Itprid2, Pde1a, Nckap1, Nup35, Gm25420, Zc3h15, Itgav, Gm13684,
Fam171b, Zdhhc5, Ypel4, ENSMUSG00000097187, Ube2l6, Ssrp1, P2rx3, Fnbp4, Mtch2, Ptpmt1, ENSMUSG00000091037, Celf1, Madd, Acp2, ENSMUSG00000086206, Ddb2, Arfgap2, Ckap5, Harbi1, Atg13, Large2, Mapk8ip1, Cry2, Slc35c1, Prdm11,
Ext2, Alkbh3, Hsd17b12, Ttc17, 2810002D19Rik, Api5, Lrrc4c, Traf6, Commd9, Trim44, Slc1a2, Apip, Pdhx, Gm13996, Abtb2, Gm13876, Lmo2, Fbxo3, 4931422A03Rik, Hipk3, Tcp11l1, Prrg4, Rcn1, Paupar, Dnajc24,
ENSMUSG00000074981, Mettl15, Kif18a, Lin7c, Lgr4, Nop10, Katnbl1, Emc7, Scg5, Gjd2, Gjd2os, Zfp770, Dph6, Gm13972, ENSMUSG00000085222, Meis2, Fsip1, Eif2ak4, Bmf, Inafm2, Ccdc9b, Disp2, Knstrn, Bahd1, ENSMUSG00000084802,
Rpusd2, Rad51, Rmdn3, Spint1, Rhov, Dll4, Gm14207, Chp1, Exd1, Nusap1, Oip5, Ltk, Rpap1, Mga, Mapkbp1, Gm28042, ENSMUSG00000087458, Jmjd7, Ehd4, Vps39, Zfp106, Haus2, Lrrc57, Cdan1, AV039307,
Ttbk2, Ubr1, Ccndbp1, Tgm5, Mapda, Lcmt2, Trp53bp1, Ckmt1, Serf2, Hypk, Serinc4, Mfap1b, Wdr76, Mfap1a, Mageb3, Eif3j1, ENSMUSG00000104603, Spg11, Shf, ENSMUSG00000081219, Spata5l1, Sema6d, Myef2, Ctxn2, Cep152,
Secisbp2l, Cops2, Gabpb1, ENSMUSG00000098024, Trpm7, Sppl2a, Blvra, Ncaph, Ciao1, Tmem127, Dusp2, Fahd2a, Nphp1, Mtln, Bub1, Bcl2l11, Zc3h6, Gm10762, Stk35, Snrpb, Nop56, Idh3b, Mrps26, 4930473A02Rik, Ubox5,
Fastkd5, Ddrgk1, Itpa, Cenpb, Spef1, Cdc25b, Ap5s1, Mavs, Pank2, 5330413P13Rik, Prnp, Prn, Slc23a2, Tmem230, Pcna, ENSMUSG00000087377, Cds2, Shld1, Chgb, Crls1, Gm14104, Tmx4, Pak5, Gm36967, Snap25,
Btbd3, Ism1, ENSMUSG00000085071, Tasp1, Macrod2, Kif16bos, Snrpb2, Pcsk2, Pcsk2os1, Rrbp1, Ovol2, ENSMUSG00000084837, Zfp133-ps, Rbbp9, Smim26, Slc24a3, ENSMUSG00000001768, Naa20, Insm1, A930019D19Rik, Ralgapa2, Kiz, Xrn2, ENSMUSG00000086509, 9030622O22Rik,
Foxa2, Sstr4, Gzf1, Napb, Cst3, Zfp1001, Apmap, Entpd6, Gins1, Nanp, Nsfl1c, Fkbp1a, ENSMUSG00000087433, Snph, Rspo4, Fam110a, Srxn1, Csnk2a1, Rbck1, Trib3, H13, Mcts2, Id1, Bcl2l1, Ttll9,
Pdrg1, Commd7, Dnmt3b, ENSMUSG00000079000, Bpifa3, Cdk5rap1, Snta1, Zfp341, ENSMUSG00000097602, Itch, Dynlrb1, Trp53inp2, Ggt7, Gm17581, Mmp24os1, Eif6, Gm16098, Uqcc1, Spag4, Phf20, Cnbd2, Scand1, Epb41l1, Dlgap4, 4930405A21Rik,
Rab5if, 5430405H02Rik, Dsn1, Rbl1, Src, Nnat, ENSMUSG00000077990, Vstm2l, Snhg17, Ralgapb, Sack1d, Mafb, Gm14221, Lpin3, Gm16751, Ptprt, 9430021M05Rik, Srsf6, L3mbtl1, Sgk2, Ift52, Mybl2, ENSMUSG00000096635, Gm11454, Gdap1l1,
Fitm2, Pkig, Tomm34, Dbndd2, Pigt, Dnttip1, Wfdc3, Acot8, Zswim3, Zswim1, Ctsa, Neurl2, Zfp335, Zfp335os, Ncoa5, 1700025C18Rik, Elmo2, Gm11460, ENSMUSG00000092796, Gm11461, Ncoa3, Gm11464, Sulf2, ENSMUSG00000085618, ENSMUSG00000088926,
Prex1, Arfgef2, Kcnb1, 1110018N20Rik, ENSMUSG00000083661, Slc9a8, Rnf114, Spata2, Snai1, ENSMUSG00000085914, Gm20431, Peds1, A530013C23Rik, Ptpn1, Atp9a, Zfp64, Tshz2, Rae1, Rbm38, Pmepa1, Pmepa1os, Ankrd60, Npepl1, Gm20721, Nelfcd,
Atp5f1e, Gm14616, ENSMUSG00000078902, Gm14294, Cdh4, Taf4, 4921531C22Rik, Lsm14b, Psma7, Ss18l1, Osbpl2, Adrm1, Slco4a1, Mrgbp, Ogfr, Dido1, Mir124a-3, ENSMUSG00000098051, Ythdf1, Arfgap1, Zgpat, Arfrp1, Zfp512b, Samd10, Tcea2,
Pcmtd2, Hnf4g, Pex2, Pkia, Zc2hc1a, Mrps28, C030034L19Rik, Zfp704, Fabp5, Zfand1, Snx16, Lrrcc1, Ythdf3, Cyp7b1, Mtfr1, Pde7a, ENSMUSG00000082766, ENSMUSG00000048106, Tbl1xr1, Gm43672, Naaladl2, Ect2, 1700125G22Rik, Nceh1, Ghsr,
Pld1, Tnik, Rpl22l1, ENSMUSG00000103827, Sec62, ENSMUSG00000097786, Phc3, Prkci, Skil, Cldn11, Slc7a14, Zmat3, Pik3ca, Zfp639, Mfn1, Actl6a, Ndufb5, Mrpl47, Usp13, Gm37459, Pex5l, Atp11b, Mccc1, Mccc1os, Anxa5,
1810062G17Rik, Mir7009, Gm11548, Ccna2, Cetn4, Bbs12, Gm43439, Fat4, ENSMUSG00000086181, Mfsd8, Gm2011, Larp1b, Pgrmc2, Jade1, Pcdh10, 2610316D01Rik, Noct, Gm38357, Elf2, Ndufc1, Rab33b, Gm38160, 5031434O11Rik, Gm38200, Maml3,
Nhlrc3, Proser1, Trpc4, Supt20, Exosc8, Alg5, Smad9, Spart, Gm42842, Tm4sf4, Commd2, Rnf13, Pfn2, Selenot, Erich6, Med12l, Gm43570, Gpr171, P2ry12, P2ry1, ENSMUSG00000102564, Dhx36, Miso1, Gmps, Kcnab1,
Tiparp, 4931440P22Rik, Mfsd1, Schip1, Trim59, Ppm1l, B3galnt1, Slitrk3, Golim4, Fnip2, 4930589L23Rik, Gria2, Glrb, Ctso, Asic5, Map9, Tlr2, Mnd1, Trim2, Fhdc1, Fbxw7, Glt28d2, Gm37240, ENSMUSG00000106508, Sh3d19,
Kirrel1, Arhgef11, ENSMUSG00000093230, Mrpl24, Mettl25b, Isg20l2, Naxe, 1700113A16Rik, Smg5, Pmf1, Mir7011, Lmna, Mir1905, Arhgef2, Khdc4, Gm43714, Rit1, Syt11, Msto1, Rusc1, Fdps, Hcn3, Entrep3, ENSMUSG00000086718, Mir92b,
Trim46, Slc50a1, Efna1, Adam15, Zbtb7b, Gm15417, Pygo2, Pmvk, Il6ra, Gm42809, Atp8b2, Rab13, Rps27, Dennd4b, Gatad2b, ENSMUSG00000105350, Ints3, Ilf2, Snapin, Them4, Tdrkh, ENSMUSG00000097515, Gm42463, Mrpl9, Oaz3,
Riiad1, Snx27, Zfp687, Cers2, ENSMUSG00000093424, Tars2, Rprd2, Prpf3, Gm26594, Ciart, Vps45, Otud7b, Sf3b4, ENSMUSG00000097204, H2ac18, Gm20634, ENSMUSG00000105610, H4c14, Gm38227, ENSMUSG00000064796, Terc, ENSMUSG00000087610, Pex11b, Gm42957, Ankrd35,
Gphr, Gja5, Chd1l, Gm43075, Prkab2, ENSMUSG00000105245, Pde4dip, Sec22b, Gm15999, Notch2, Tent5c, ENSMUSG00000053957, Atp1a1, Slc22a15, Tspan2, Tspan2os, Sike1, Nras, Bcas2, Trim33, Olfml3, Hipk1, Dclre1b, Ap4b1, Gm43064,
Rsbn1, Phtf1, Phtf1os, ENSMUSG00000104973, Lrig2, ENSMUSG00000105659, Ddx20, Wdr77, Atp5pb, Gm42890, Lrif1, ENSMUSG00000050179, Kcna2, Strip1, ENSMUSG00000078604, Gstm5, 4933431E20Rik, Gstm1, Gstm4, Gnai3, Amigo1, Cyb561d1, Sort1, Gm12523, ENSMUSG00000088185,
Gm43435, Tmem167b, Taf13, Clcc1, Prpf38b, Vav3, Prmt6, ENSMUSG00000105509, ENSMUSG00000104607, Gm29151, Cdc14a, Rtca, Dbt, Trmt13, Slc35a3, ENSMUSG00000097311, Gm43300, Ptbp2, Tlcd4, Slc44a3, F3, Gm43823, Gm42777, Gm42776, Arhgap29,
Gclm, Dnttip2, ENSMUSG00000057359, Mir760, ENSMUSG00000105057, Bcar3, Usp53, Synpo2, Mettl14, Ndst4, Gm43009, Ank2, Ap1ar, Gm43653, Mcub, Sec24b, Rpl34, Gm42997, Hadh, Cyp2u1, ENSMUSG00000097761, Aimp1, Tbck, Ppa2, Gm43254,
Cxxc4, Mir1895, ENSMUSG00000097911, Manba, Nfkb1, 4933401H06Rik, Gm43429, 1700030L20Rik, Dnajb14, ENSMUSG00000088932, Lamtor3, Gm43689, Gm5105, 4930579F01Rik, Gm23467, Metap1, Eif4e, Mir1956, ENSMUSG00000105396, Tspan5, Unc5c, ENSMUSG00000089737, Gbp3, Pkn2, Gm43646,
9530052C20Rik, Lmo4, Sh3glb1, Znhit6, Bcl10, 2410004B18Rik, Syde2, Ssx2ip, Spata1, Gng5, Prkacb, ENSMUSG00000084343, Gipc2, ENSMUSG00000097293, Fubp1, Dnajb4, Miga1, Usp33, Zzz3, Ak5, Pigk, Rabggtb, ENSMUSG00000065463, Gm43400, Gm37890,
Zranb2, ENSMUSG00000105834, Srsf11, Lrrc7, Depdc1a, Tmem68, Tgs1, Bpnt2, Fam110b, Ubxn2b, Sdcbp, Nsmaf, Rab2a, Asph, ENSMUSG00000092724, Plekhf2, Ndufaf6, Trp53inp1, Ccne2, Ints8, Virma, Rad54b, Fsbp, ENSMUSG00000086103, Gem,
Tmem67, Triqk, Runx1t1, Otud6b, Tmem64, Nbn, Ripk2, Parail, Mmp16, Wwp1, Nkain3, Ccnc, Coq3, Pou3f2, Klhl32, Ndufaf4, ENSMUSG00000046219, Gm11906, Epha7, Gm11915, ENSMUSG00000087316, Map3k7, Bach2, Lyrm2, Ankrd6,
Rragd, Ube2j1, 4933421O10Rik, Pm20d2, Rngtt, Gm11934, Smim8, Zfp292, C9orf72, ENSMUSG00000084828, Aco1, Tmem215, Aptx, Smu1, B4galt1, Ubap2, Ubap1, Fam219a, Dnai1, Enho, Gm12406, Rpp25l, Dctn3, Galt, Fancg
